# AGO2 (argonaute RISC catalytic component 2) (part 2 of 6)

Organism: Homo sapiens
Source: GTRD 20.06
Method: at least one ChIP-seq meta-cluster of the factor in the promoter, -1000 to +100 bp from the transcription start site

Bound genes, continued:
HMOX1, TYW5, ENSG00000267751, NANP, ZFPM1, ENSG00000226158, ATP6V1E2, PER2, PCK1, ENSG00000250634, SNX10, ENSG00000231310, ARHGAP42, CKAP2, PPFIA2-AS1, ZCCHC9, RALBP1, TRIM13, ZNF621, RNU4ATAC, GNA11, CDK5, UPF1, ACADM, SKP2,
RRAS2, NBPF25P, LINC01816, AC027682.5, SLC9B1, LOC124901582, EPM2AIP1, FICD, PLAAT3, ENSG00000260282, TSPAN4, ENSG00000279283, PPP1R1AP1, SAV1, TCEAL4, PLEKHF2, AGA, ENSG00000254779, DENND4C, ZNF271P, AC002128.1, GINS3, FAABTP, AC127496.3, ZNF438,
ENSG00000266036, CCDC167, ALDOC, AC026464.2, ARRB2, PICALM, MGAT4C, YIF1A, ENSG00000269646, ENSG00000268992, AL031709.1, ZNF649, UBR5, ZNF329, MIR4316, CHAC2, TIAM2, HEY2, ZSWIM7, NIT1, ST7-OT4, RPL6, POLD1, CCDC61, RPL8P4,
RPL21P124, KCNK13, COPB2, BAG2, WSB2, ENSG00000243055, SGMS1, ENSG00000272068, MIMS2, DDX1, APRT, SLC25A53, OGG1, TENT4A, OPA1, ARRDC3, MIR1180, CCNY, MPV17L, ANO9, PDSS2, ZNF217, RPL7AP67, ENSG00000236643, UBR4,
NFKBIB, ODF2-AS1, RNF208, ENSG00000236255, CAMKK1, ZNF398, TAMALIN, MSH3, IGF2BP1, BTF3L4, DNAJC3, HOXB2, MXD1, CDK7, SAFB2, AC022098.4, SMARCAL1, ENSG00000267312, RAP2C, NUDCD1, FSTL3, AC079305.1, ZNF449, USP25, ABHD16B,
ENSG00000223473, UNC45A, SPMIP4, IGLV1-51, SHPRH, SEL1L2, EGFL8, ENSG00000277782, DYRK3-AS1, U62317.2, TMEM205, SLC25A39, AC008738.1, CARMIL3, METTL15, PSTK, IL15RA, CORO7, ZNF510, ILK, SNHG5, AC087741.1, RBFOX1, DMPK, SH3PXD2A-AS1,
ENSG00000234353, GPR135, ENSG00000229299, DMXL1, ELOC, ANXA11, ASPDH, ENSG00000226036, MTMR10, CARS1, COA3, NARS1, PPT2, SNORD10, CD9, AFP, RPL10P15, AL513327.1, IL12A-AS1, LRRC27, FOXQ1, CTSW, DNM1, GCFC2, ENSG00000264881,
ELOA, GALNT7-DT, TAOK1, PLA2G4B, TP53TG5, TMEM128, TTLL9, SYT8, SRSF8, COMMD2, RPL26L1-AS1, MORN1, SIN3A, LRRC37A5P, UBE2C, ENSG00000272896, TCF4, ENSG00000237004, BOP1, GRN, AL512380.2, TNPO2, MIR3934, NRSN2-AS1, SNORD19C,
AC133552.5, SIKE1, ENSG00000276784, CYB5B, AC007728.3, FBXO30, MSL3, MTUS1, MIR6775, PRXL2A, PERM1, ENSG00000272661, ZZZ3, NISCH, HAUS5-DT, ENSG00000240790, SNORA22, AC007250.1, RAB11B, ADGRL1-AS1, MIR2467, SLC23A1, B3GNT4, ENSG00000255050, ENSG00000274396,
MRPL40, STC2, ZBTB42, AP000894.4, USF3, HACL1, FKBP2, RNU6-1238P, JAK3, AC008622.2, NUSAP1, SVBP, CDC37L1, PITX1, PRR15, ENSG00000261442, NUCB2, CLSPN, STK16, AC004908.2, GRIK4, AACS, MIR4656, NSUN5, FASTK,
PDPR, SHROOM1, SDHAP2, SLC40A1, MAP4K4, AL512791.1, PDE4A, PVR, FKBP6P2, RNU6-508P, RPP30, LINC03143, MIR106B, APCDD1, PWWP3A, DNAJC27-AS1, ARID5B, MOB4, RN7SL258P, CNIH3, PPP1R15B, CDC42EP2, GCGR, SS18L1, HAMP,
AP4E1, PRRC1, NUDC, LYPD5, ZNF407, ACVR2A, LRRIQ3, ENSG00000258017, LRCH1, AQR, ENSG00000256407, PWWP2A, AC092718.5, ZNF660, ENSG00000227702, TNPO3, SMAD7, ASNS, VPS9D1-AS1, PDE6B, RNU6-92P, EDEM2, AC105219.2, AFG3L1P, SNHG20,
ODAD3, SH2D7, TARDBP, SLC38A12, AK5, SFXN2, KIFBP, ZBED11, TWSG1-DT, TULP3, ASXL1, MIXL1, GORASP1, ENSG00000270849, JAG1, GBA1LP, ENSG00000064489, ARHGAP27, AC009242.1, RFX1, UEVLD, ENSG00000260908, GCH1, LOC124906189, TUBA1B,
PDGFC, ATPAF1, EMD, PPP1R3D, SNRPA1, SNRNP200, CPQ, DCDC1, PATL1-DT, AL031848.2, SNORD50B, RAD23A, LINC01979, MAOB, HLCS-AS1, PSMD8, DNTTIP2, LYSMD4, AFF4, DDHD2, DLK2, NUP188, SLC31A1, ENSG00000202093, MEGF6,
TLNRD1, WFDC2, HCG25, EVL, BICRA, ACTN4, TSEN15, LAT2, DYNC2I1, MIR1225, CCDC14, ENSG00000260669, RTL8A, ADGRL1, PPT1, KIN, GSKIP, CPLX1, STAMBP, ANKRD11-AS2, ENSG00000226261, PYCARD-AS1, ENSG00000249898, IL18R1, ENSG00000259755,
ENSG00000230154, AC020656.2, PATJ, ENSG00000262879, ENSG00000244879, LINC02175, MRPL24, IK, SPATA2L, TPR, ABHD3, AC084082.1, AARS2, INTS3, NUTF2, MESD, NOP16, MT-TS2, TBCD, SOCS2, ZNF664, FOCAD-AS1, COMMD3-BMI1, LGMN, RARG,
ENSG00000279021, DHX58, ENSG00000239881, SNHG12, CMTM8, ENSG00000272721, MICOS10-DT, MZB1, CALHM6, UVSSA, ENSG00000228791, CCDC88B, STARD7, HORMAD2-AS1, ENSG00000232220, EFNA4, AL353747.2, WDR54, NDUFC2, CLEC4OP, FXYD1, ZFTRAF1, KPNB1-DT, AP006545.1, HS6ST1,
ENSG00000265690, ENSG00000273596, ERCC2, TLCD3B, ENSG00000242953, RNA5SP18, GPER1, ASGR2, PDK2, POLR3C, AL360169.1, LRFN5, ENSG00000227113, CDC37L1-DT, ZNF710-AS1, ENSG00000228242, IFT74, ENSG00000232987, NKX2-1, KCTD1, RPL21P125, CHLSN, TMEM243, CKAP5, PPM1G,
PPP1R3G, CORO2B, MIR33A, MAP4K1, HIGD2B, ALKBH7, TAF15, ENSG00000270876, DNAJC5G, RMP24, UBE3A, KCNB1, CHRNA4, SRP19, RPSAP31, MORN3, AC068385.1, ATG16L1, CIAO3, TTC3, NIPSNAP2, CBX2, RAP2C-AS1, GPD1, PALLD,
SYT7, RAB33B, ENSG00000267740, LOC100131496, MYBL2, NPIPB2, WIZ, PUS7L, RBM47-AS1, HIST2H2AA3, FANCI, PBXIP1, MZT2A, ALKBH4, SMU1, ENSG00000282907, GNAS, GP1BB, C9orf163, ENSG00000278922, SRGAP2, SLC6A6, RPL27, ATF1, CCDC154,
SEC61A2, CENPW, ENSG00000226803, POLR1A, ENSG00000269859, RNA5SP203, LAMTOR4, AL050403.2, AC011450.1, ENSG00000167807, SNORD104, WDR53, AC022400.2, NECTIN4, ENSG00000275527, ENSG00000271335, RASSF8, CD109, AC106739.1, TMEM167B, DNAJB5-DT, RNF19B, AC068768.1, ZBED5-AS1, APOE,
AC142472.1, LINC01730, SGSH, FAF1, AC011815.2, MORN2, ENSG00000261242, TMEM70, ENSG00000225407, CT83, OXCT1, MRPL15, ZNF584, MIR25, POLE3, KAT6A, USP38-DT, ZUP1, WTAPP1, PEX16, ENSG00000260249, TIMM23, PXMP2, TPD52L2, TRIM29,
SPRYD7, AP1S2, ANTKMT, PTPN18, ENSG00000274922, TUT1, AC010719.1, HNRNPK, C19orf47, RUVBL1-AS1, ENSG00000230415, ENSG00000235489, ENSG00000243501, ENSG00000263627, TK2, YIF1B, ENSG00000225931, SCAF11, ENSG00000233529, YIPF4, CGNL1, BTAF1, PRSS53, AL137078.1, SNORD66,
ELP2, ZNF75A, HIBADH, ZCRB1, MIR6893, MIR210, VPS16, RPS4XP16, CYP27B1, VAT1, MTSS2, AC098850.2, RAB35-AS1, LIFR-AS1, ENSG00000182621, LDLRAD4, PPP2R5E, SETDB2, ATAD3B, CSE1L-DT, COASY, AL121906.1, MIR1237, GNB1L, RNU6-823P,
METAP1D, RIOX2, ENSG00000164053, AL158151.3, ENSG00000278983, ABCE1, ZNF385C, NDUFB2, TMEM86A, DPF2, MORF4L1, DDX6, LOC100652758, NANOS1, AC009630.2, UBE2I, NPM1, ENSG00000283511, ST3GAL4, DCAF5, AC026458.2, AP2S1, ENSG00000227946, DLGAP5, CYKILR,
MIPEPP3, EOLA1-DT, BCAP29, ENSG00000280354, CRAMP1, EEF1AKMT2, PRELID3B, AC100793.2, PAK1IP1, ENSG00000262434, CSNK2B, NECTIN3, MT-TV, PAIP1, MIR3153, TBC1D22A, CCDC24, SLC15A4, ZMYND12, TMEM37, ROBO4, ENSG00000279619, ATP5F1C, AC010973.2, AC100791.3,
PABPC4, ZDHHC14, NCOA6, INVS, AC053503.5, APH1B, MIR4746, INTS14, AL392046.1, DFFBP1, AC006504.7, METTL18, AL358115.1, MORN5, GZF1, GIT1, TLCD3A, ME2, PRAME, UPK2, VDAC2, EXOC2, COQ5, SYNE4, MT-TH,
GATD1-DT, ENSG00000218676, IKBKG, STIM1, ZNHIT1, ENSG00000180105, FOXA3, LCN8, GNS, RPP38, TRIM52, MRGPRG, TKT, TEX14BP, BLMH, AL121829.2, ZNF620, ARPIN-AP3S2, C3orf62, KDM2B, ARPC1B, ENSG00000254929, TFCP2, ENSG00000277611, AC008897.3,
FIGN, CLDND1, TBC1D30, AL807752.3, SBK3, AMER1, DNAJA3, ENSG00000244560, SETD6, POPDC1, KIFC2, ENSG00000283263, USP16, ENSG00000229766, FEN1, HNRNPH3, MCL1, UBR3, QRICH1, CCNC, AC009061.1, ZMIZ1, LARGE1, AC087276.2, ATF7IP2,
HEY2-AS1, ENSG00000270441, MISFA, SMARCD3, SYNE3, FGD5-AS1, ZNF252P, CYP2F1, MIR4638, TRIOBP, SLC29A1, AC010969.1, ENSG00000276087, AC092720.1, MIR3613, AK6, ABL1, CMTM3, MIR193BHG, CENPQ, MTOR, GMFG, H2BC4, BIRC6, AL136301.1,
PTGR2, SERPINF2, BTG3, ENSG00000271784, PUSL1, MIR933, AC091965.1, TERB1, ENSG00000124593, LOC124901526, ATP2C1, MYO18A, ATG12, ZSCAN29, ENSG00000244036, MIR10B, ZSWIM9, NXF1, CASZ1, ENSG00000232022, ETV7, MRPL17, URM1, ENSG00000275437, ENSG00000220267,
SNORA84, CLDN15, GNAT1, NRBP1, RESF1, MCTP1, RPL29, TAPT1, ZNF654, FAM242A, OGA, JARID2-AS1, ENSG00000226864, TRAP1, ENSG00000255236, ARHGAP31-AS1, OTUD4, AC008635.1, LINC01128, CYTH3, LOC124907725, TMEM263, HSPE1P22, HNRNPR, GPI,
TUSC2, ENSG00000254483, AL023881.1, CERCAM, MIR3944, SSC5D, ASIC3, PSTPIP1, C16orf46, ZCCHC8, N4BP1, USP46, CIRSR, ZNHIT3, YBX2, CFAP210, ENSG00000254088, NIN, FNIP1, ARAF, AC010997.3, MAP3K10, DEF8, CRTC1, ENSG00000267322,
INO80D, AC073957.1, GMPS, TRAPPC2, PDCD5, AC126696.1, TMEM51, IL17D, ENSG00000282278, C19orf67, MLH3, METTL6, SMIM7, LYNX1, PRKAG3, POLR1HASP, CALB2, CRKL, MRFAP1L2, MIR5093, PCSK4, ENSG00000273654, ENSG00000278013, ARSD, TP53BP1,
SPATA17, SLIRP, PLEKHG4, HSPA1L, SYAP1, DTX3L, SSBP4, ENSG00000280904, TAP2, C15orf61, AL031775.2, MCTS2, PSMA1, GJD3, RNF223, TMEM231, LMF1, ENSG00000225806, COMMD4, SLC2A4RG, BANK1, AKAP12, TPM2, ENSG00000273084, RUNX3,
ENSG00000251298, CCNI, THAP6, PRM1, TTI1, RDX, PNRC1-DT, ARHGAP12, CDKL5, DBNDD2, THRB, HIPK1-AS1, C8G, RDH11, PTPN9, VPS51P1, TIMM44, ENSG00000231881, NEK8, ACOT7, FAM135A-AS1, KXD1, ZMYM5, CDK3, PXK,
ALG14, IGF2R, KRAS, NR4A2, ENSG00000258666, AC079790.1, PANDAR, ENSG00000226510, MRI1, MXI1, ZNF548, DPP8, PDCD2, AC002550.2, ENSG00000213513, COQ8A, C6orf120, ENSG00000255508, MIR6797, TMEM107, ENSG00000196605, PDCL3, ZDHHC9, SLC35G5, ZMIZ1-AS1,
LARP1, RPS27AP4, HDAC4, AGPAT3, ELOA-AS1, CLK2, H2AC7, OSR1, GZMM, PSMB3, LOC105370645, ENSG00000258674, ENSG00000233246, ENSG00000281855, SAC3D1, FRS3, ZPLD2P, PRKACB, ZNF559, CASC3, ITFG2, RFC2, ATF7-NPFF, SLC35A4, RARS2,
BRD3, INSYN2A, LRIG2-DT, SFXN4, FBXL8, ENSG00000277112, MADD, ONECUT2, GPALPP1, ANO8, ENSG00000226853, HMGN1, IQSEC1, RELL1, BTBD2, PIDD1, EPDR1, AC009716.1, POMGNT1, ST6GALNAC6, MGAT2, TSTD3, UBE2N, AC004832.4, CORO7-PAM16,
ENSG00000215838, MIR219A2HG, ENSG00000269172, CPVL, NCOA4, SMG1P5, RBM15, S100P, LOC124902923, MIR4512, PDPR2P, FAM76B, LINC00941, ENSG00000260318, ITGAL, SNORD35B, ENSG00000255909, OSER1, ANKRD23, H3C8, DDX11L2, ENSG00000255292, ENSG00000234193, ENSG00000231362, CLN5,
AC006449.2, TMX3, MYO9B, IRGQ, OCRL, CD63, ADAMTSL2, HSD17B6, ATRX, CHD7, PKP3, AL121845.4, LZTFL1, ATXN2L, UFD1-AS1, RBBP6, AL355297.3, MFSD12, MAPKAPK5-AS1, PCMTD2, POLR2M, NOP14, ETFBKMT, AC013549.3, CIRBP-AS1,
SDF4, IL40, PITPNM1, MAF, GET1, ANKRD37, ENSG00000276105, C2CD3, TRAF3IP2, C19orf44, AC006116.9, ENSG00000259867, ACTR3C, SMIM1, RPS27A, ENSG00000248916, ENSG00000283224, ENSG00000228252, MRPS10, MSANTD1, C1RL-AS1, AC079949.2, CAPZA1, PRR5-ARHGAP8, BUD23,
GXYLT1P5, USP42, AKAP11, P2RY8, CRAT, PCNA, BCL3, RPAP1, AC135050.6, HOXC-AS1, LARS2, LONP2, CLDN7, GBA2, TCP1, NUP42, HCFC1-AS1, COG3, ENSG00000241073, MTRFR, FADS1, FAM3A, ENSG00000224497, FUS, DAPK2-AS1,
PLEKHG2, KATNBL1, CTDP1, SLC39A13-AS1, SMARCA5, MMEL1, KCNJ3, FMC1, ZNF653, RAPGEF5, PDZD8, JPT2, ENSG00000258186, LDHA, RIC8B, AC010761.6, DLD, ATF5, ILKAP, HSPH1, MOCS2, COPS6, Z95114.4, SPNS1, MYO19,
MIDEAS, THOC7, ENSG00000272172, FAM227B, LIAT1, ENPP1, ENSG00000272524, NET1, AC011005.4, ENSG00000273674, DEGS1, ANXA4, ATP6V1B1, FABP3, AL138762.1, CNRIP1, AC025287.2, ZNF250, ING1, TYMS, SRA1, PAPPA2, AC008945.1, PPM1N, DKK1,
ZNF232-AS1, ENSG00000245768, STXBP5-AS1, RC3H2, C6orf52, VKORC1L1, AC005288.1, WDR27, ENSG00000259923, ENSG00000213999, SNHG8, RTN4RL2, ENSG00000232912, NOL3, SLC67A1-AS, CEMIP, TBL1X, VPS54, ZNF394, ABHD17B, ENSG00000230185, RPS9, EGFR, FLJ30679, DCAF6,
STAT5B, HSPB7, ZHX3, DHCR7, SAMD8, POLR1H, SMO, SLC44A4, AL136295.6, ENSG00000280893, PIP4K2B, DNAJB14, ENSG00000231170, GLRX3, ENSG00000254733, CHKB-CPT1B, PA2G4, ABCA7, CYP46A1, IQCH-AS1, SAMD14, ALDH6A1, MIR199A1, AC092295.1, AL357078.1,
ZNF559-ZNF177, ENSG00000262001, ENSG00000158747, LINC02985, TMEM135, AC007292.3, YBX3, ROBO2, NKTR, SMG1, FAM193A, KHDRBS3, ZNF564, GNG5, EMSY, MED13L, CFAP251, ABHD6, ZNF280D, ZNF91, GPR75-ASB3, SEC11A, MIR17HG, ENSG00000282836, SCUBE2,
CXCL2, NDUFB11, AC013565.3, CIDEB, ZXDC, ENSG00000264070, TMEM266, NNAT, ZNF350-AS1, JPX, MAST2, ENSG00000166848, LOC105371062, AL645608.2, CLDN5, ERCC3, MTIF2, C1orf198, LOC105370921, DYSF, LENG8-AS1, ENSG00000258759, TMPO-AS1, AL354811.1, PSKH2,
ENSG00000224334, POLR2F-AS1, XXYLT1-AS1, ENSG00000272762, TTI2, TYK2, DCAKD, UBE2Z, ZBTB35, NID1, PPP1R12A, TCP11L1, CCDC78, MAPDA, MDH1, NOXA1, ANO4, ACBD5, ERC1, SEH1L, RSRC2, ENSG00000280087, CRIPTO, RNPS1, ENSG00000231764,
ESR2, SLIT1, HSD17B2, MIR6750, MRPL13, CALCOCO2, ZC2HC1C, EMG1, ADCK2, ENSG00000255663, SLC39A4, UBB, RGR, ICMT-DT, SLF1, ENSG00000280211, METTL5, LINC02125, AC073842.2, ADGRG1, ENSG00000238045, FZD8, TBX3, HS1BP3, ENSG00000273373,
HOOK3, N4BP2L2, DCXR, ANKMY2, TOB1, PPARGC1A, CD72, TET3, CYB561D2, LOC122526780, ENSG00000263809, ALYREF, MTMR7, MIR6511A1, PI4KB, MSI2, SUZ12, GNRH1, RET, EEF2K, LPP, TCF7L2, AAGAB, CA5B, ZFYVE27,
LSP1P4, MZF1, MIR3665, GATA5, AP3B2, H2AC21, TMEM203, PSMG2, TXNL1, EXD1, KRT15, ZNF697, NAB1, RHNO1, ENSG00000264845, ZNF292, ENSG00000278865, SCARB2, PRELID1, RPS6KA1, FBXO31, RPS7, AL513190.1, CSRP2, AC006435.1,
STAG2, CENPP, SPRED1, BOLA3-DT, VPS9D1, FARSA-AS1, SESN1, ENSG00000279121, MIR941-4, LONRF1, NPB, INCENP, NFYC, NINL, AC074044.1, TFAP2A, NAT14, ENSG00000223475, TMEM51-AS1, KCTD17, ENSG00000268400, CLPSL2, COPS7B, PPCDC, MIR6889,
AP2A2, DCAF17, AHRR, FAM117B, KLHL35, ENSG00000233966, STXBP6, ROCK1P1, TBXA2R, GNPDA1, NFKBIE, DBN1, ENSG00000261419, KLHDC8A, FAM184A, ABHD11, CCL20, PPP2R2D, FAM209A, F10, BFSP1, CDKN2A, ENSG00000280067, ENSG00000279017, INIP,
INSM2, RELT, NUMA1, COA1, BMP8A, C8orf88, MAIP1, AL118558.4, ENSG00000188365, LOC105370455, ABCB10, MCRIP2, MVK, TSC2, ENSG00000259066, CA9, TCTN3, PIWIL1, VARS2, FERMT3, VPS4B, SCARNA12, CKLF, PROB1, ISG20,
MDFI, ZFTA, PLK4, ARRDC1-AS1, MIR6730, ZSCAN16-AS1, COX7A2L, CADM1, TMEM63A, CDSN, ENSG00000256950, AL138831.1, GNMT, ENSG00000273345, CORO1A, NQO1, EMP3, BRME1, CCDC88C-DT, AC005329.3, GOLGA2P11, TIMM22, ASAP2, PILRA, PCOLCE-AS1,
LRRC8C-DT, H2BC6, LOC124904890, ENSG00000272967, MYO1C, SKA3, EPC1-AS1, ANKRD42-DT, LIF, BTRC, APOB, AC092117.1, BCL2L1, SF1, SCAI, ENSG00000237130, CTRB2, DDX19A-DT, BZW1-AS1, STX1B, MYL12A, PROKR1, CBARP, ANK1, CADPS2,
BRPF3, SPAG16, NSD3, SLC26A6, Vault, CLPTM1L, KCMF1, SLC2A11, GLUD1P2, AC022146.2, MGST3, PPP1R26-AS1, NEDD4L, ZNF543, EVA1A, ITGA1, DGKI, AP001178.1, CHID1, FOXO3, SLC48A1, A1BG-AS1, PTPRA, THPO, RHOC,
AL450306.1, AFMID, AC012306.2, GRHL1, ENSG00000245112, CDPF1, AC017083.2, SRD5A3-AS1, SLC31A2, TAOK2, FRMD4A, MCM10, SMAD6, ATP6V1B1-AS1, ORC2, USP9X, PGBD5, KIF7, MAPK8IP2, AL359091.5, PDGFD, ENSG00000283528, HNRNPD, AL359397.1, RARRES2P9,
ENSG00000220804, CAP1P2, SDE2, TRIM59-IFT80, ATP6V1F, AL358472.4, FRG1BP, KATNIP, ARHGEF19, AD000671.3, ENSG00000245750, AC005606.2, CCDC102B, DNAAF4-CCPG1, ZDHHC3, ENSG00000277188, ERLIN1, FIGNL2-DT, CCT5, ALMS1, MPI, VMP1, AL445645.1, WHRN, AC017083.1,
PPP4R1, AC018553.1, ENSG00000255568, CBR4, ZNF461, ENSG00000273179, PPIL3, LRR1, MRPS33, TMEM39A, TRDMT1, SIPA1L1, ENSG00000250264, HACD2, ENSG00000271855, ENSG00000279632, ENSG00000279584, TRIM26, GGT1, MDC1, CYB5A, AC018362.1, PARS2, ENSG00000280161, BCAR1,
OPA3, ZNF629, ENSG00000235701, AL355994.3, ENSG00000261804, SLC6A12, NECAP1, NFKBIZ, MKLN1-AS, GPR83, PSD, EIF2D, SGF29, CXXC5-AS1, TRGV1, DDN, AC007637.1, MYOM3, MGME1, ZDHHC11, HADHB, MANEAL, AGBL5, PTPRD-DT, MIR762,
DANCR, PARD6G-AS1, TET1, RNU6-7, MSL1, PCYT1A, PEMT, SUV39H1, HSP90AA1, DMTF1-AS1, IPO11, PTGES2, ENSG00000238123, FAM86MP, AC134043.2, ENSG00000231113, GGN, PMM1, LAMB2, MIR93, LYPLAL1, AC004825.2, GLCE, ING2-DT, GRB7,
RSPH10B2, RRBP1, SNX11, PKD1P5, LIN37, ITGB3, LINC02028, ZSCAN2, PCYOX1, MCTP2, CATSPERD, TOGARAM2, SNHG17, PRPF4, SNAPC2, SNAPIN, NR1I3, CDC25A, TLCD4-RWDD3, ENSG00000228974, CKMT2-AS1, PTP4A2, ENSG00000279119, ZFAND6, CEACAM1,
LOC124902453, ECH1, PTBP1, SUOX, AC112219.2, KCTD19, PIP4K2C, MIR6515, MIR3912, ENSG00000277479, TOMM22, SDHAP3, TRAPPC11, MIR1244-2, PTPN2, TM7SF2, INCA1, ETV2, SLC9A6, ENSG00000163602, ISCA2, YTHDF3, AL050343.2, ABCA5, ISYNA1,
PPARG, HLA-DPB1, AC104564.4, NTRK2, GON7, AC022144.1, LOC105372705, FLOT2, NSD2, ATP9B, ALG5, ENSG00000259215, ENSG00000265136, NEU1, AC108449.3, PACRGL, AC069234.5, MIR3199-2, ZNF569, EIF1B, MRPL33, SAMD15, CLDN20, FBXO10, RAPGEF1,
DDIT4, DCTPP1, TCTN1, PLEKHM1, Z98752.4, LOC105371824, HOMER2, AC092119.3, RASSF2, ENSG00000280400, SNORD62A, BAG5, PTPA, BACC1, FAM131A, ENSG00000268049, ARID4A, PLCD1, PSME4, RNA5SP37, ENSG00000239523, MTA2, AL031665.2, RPL21P43, RAB8A,
CGGBP1, NR1D1, SPACA6-AS1, AC073389.1, GPC3, CENPM, ADAD1, ELAVL1, snoZ196, ZNF112, RAET1K, ENSG00000275234, AC078802.1, C2orf42, PROM1, POU5F1P4, ASB8, EMSY-DT, ENSG00000233509, EMILIN3, TTC6, TTC36-AS1, STOML2, SLC25A32, AC078909.1,
RAB30, NDE1, ARL13B, MAP3K2-DT, C19orf48P, ZBED1, IKZF4, LOC105374088, SSH3, AL139287.1, MT-TM, AC027682.3, ENSG00000226314, BMS1P4, ENSG00000260778, MED28, ATP5F1A, LRRC37A17P, PIN1-DT, ENSG00000257135, GPC2, ZNF843, ENSG00000169084, ENSG00000224764, ENSG00000227653,
ETFDH, UBE2O, ASB13, GNRH2, EFR3B, AL031587.2, PIK3C2A, SNRPA1-DT, CAMK1G, NAP1L1, SLC9A1, TAFAZZIN, ZNF74, ZNF554, RNU5A-1, FAH, TRAPPC4, HIRIP3, GTF3C2-AS2, ZNF227, NRXN2, PARLP1, PPP2R3B, NRIP3-DT, SELENOF,
GUSBP5, AMACR, MYO5A, TGIF2-RAB5IF, RPL18, PKDCC, ENSG00000248092, HSD17B12, PRELID2, OGFR, ENSG00000255432, AKT1S1, TMEM161A, AL731577.2, NIP7, TMEM105, AGPS-DT, GK5, DAW1, AC091133.1, UBC, ABT1, MRPL20-AS1, AC006449.1, PRR36,
AC012321.1, ASPH, PDLIM1, KRT23, ARHGEF17, MND1, ENSG00000279244, RNF10, SAP30L, GMNN, PSMC4, ZNF644, AC017100.1, PRKD3, MIR3646, CPT1C, AL020997.2, BLTP3B-DT, NADK, PLEKHA3, ENSG00000279838, SPCS3-AS1, MGST1, MIR4635, KLHL27,
TTC5, PMS2P4, RBM46, DOK1, SNAP23P1, ENSG00000263107, HDAC10, STAT6, DNAH11, LOXL3, IP6K1, HEBP2, KATNB1, SORT1, C6orf136, MMS22L, P3H1, ZNF649-AS1, SACM1L, ASNSD1, ENSG00000231196, MVP, ARL6IP4, CIBAR1, PPP2R5CP,
PLCG1-AS1, RPS6KA2, MINK1, LINC02882, IL21R, ENSG00000111671, ZNF561, AP2M1, FXYD2, HHIP, URI1, AC068831.6, STAG1, CHD1L, NDUFV2, TMC4, THOC1, TAF7, PPP4R3B-DT, RPS20, AC010536.3, STOML1, FAHD2A, STIM2-AS1, ATXN7L3-AS1,
SPRING1, TMEM265, ENSG00000188707, NMNAT3, CCNG2, NFE2L1-DT, AC087623.2, ACTL6A, MAP1A, TMEM25, PTPN23-DT, ACTL10, AC073896.5, GPSM3, S100A10, SNORD53, MYO6, PAFAH1B2, AC005253.1, RAB22A, ENSG00000224616, DNAJA2-DT, LCMT1, CDHR2, LOC124904154,
GRK3-AS1, COMMD1, RREB1, ELL2, QSER1, PPAT, AL358781.1, LINC00667, MAP3K1, FBXL20, CHML, PNPLA3, AC092941.2, SNHG16, CCND3, URAHP, CP, TEX38, CALHM2, NOL6, SNED1, LEKR1, ITCH, FH, BICRAL,
AIFM3, TM4SF1, RPH3AL-AS1, MAP2K3, BBS4, COQ9, RBMX2, PLPBP, U47924.2, VPS52, TLCD1, ZNF358, PRDX5, AC107021.2, RFT1, AL591623.1, KLF11, DAP-DT, MIR3155A, REEP6, SKIC3, PSMG4, ENSG00000257878, GP6, ENSG00000277013,
ENSG00000141858, FMO5, BICDL1, CR936218.1, STK25, RNVU1-2, PIK3CA-DT, AC069287.2, MAML1, ENSG00000256982, CTCFL, RGS7, AC131009.3, IRF2BP2, ENSG00000223508, PNN, QNG1, SEMA4G, MYL9, C18orf32, ENSG00000258886, KRT5, SNX25P1, AL732314.6, ERI2,
DTX4, PIK3C2B, UCP2, SUCLG2-DT, ENTPD6, PABIR2, TNFRSF1A, B3GALNT2, DCUN1D2, HAUS7, ZNF780A, ETS2, PHF21A, AL354707.1, DNASE1, CCDC38, PGGT1B, CYP7B1, DPAGT1, MIR6745, CRBN, HERC6, TFAP2E, BCL7B, NELFA,
AC008764.7, SNF8, AC138512.1, TSR1, HCCS, SMYD5, AC009630.3, PPIEL, ENSG00000270781, EPM2A-DT, ENSG00000229862, BANP, EFCAB12, NGLY1, AC087481.3, LGALS2, PACS2, AC005759.1, AC026368.1, RAP1B, PALM, MCF2L2, ENSG00000215154, LINC02766, PEX2,
CAPN10, ENSG00000272679, ENSG00000230289, COPZ1, TRIM59, ZNF500, FANCA, RNU6-1, SREBF1, AC012313.9, CRYBB3, ENSG00000224555, PPP3R1, ZNF143-AS1, ZNF44, NPR1, NME4, TMEM230, CPNE1, MAF1, LRRC75A, STOX2, LHFPL5, GAA, PSMD2,
PLXNB3, AKR1C1, STIP1, ZNF205, RPS28, ZKSCAN2-DT, SYS1-DBNDD2, HYI, MAN2C1, VAMP8, ZNF266, SNORA7A, S100A14, DLG1, CLN8-AS1, ID1, XRCC4, ENOSF1, AC009166.1, DEF6, OTUD7B, RCOR2, MIR4515, PIGBOS1, ENSG00000267552,
SSR1, PDPK1, CTDSPL2, ACACB, MARCHF2, CAPN14, ENSG00000226435, WDR33, RNU6-519P, RRP7BP, CTNNBIP1, MKRN3, ENSG00000246095, LOC101929657, MAP3K6, GAS8-AS1, LURAP1, ENSG00000233797, SYS1, ZNF568, HDAC5, VPS13B, SNHG19, VPS29, ZC3H11A,
STIM2, FBXL5, KCND1, AC015813.4, MIR1279, CCDC13, ENSG00000213703, GTPBP4, FBXO46, PHYH, LOC124902723, ASXL2, BCKDHA, SFR1, ENSG00000278050, KIF20B, FABP5, PLA2G12A, RPL26, PHB1, MIR4434, ENSG00000230409, FABP5P3, GRPEL1, AL121992.3,
PPIH, SRPK1, UROD, RPL31P2, CT66, NPC1L1, ENSG00000176933, AATBC, SLC38A5, ENSG00000256377, ENSG00000256500, VRK2, AC005523.2, TFAM, LINC01348, MACF1, KCNG3, BCCIP, AC134772.1, BEND3, LOC100420423, AC002401.1, AC018766.1, AP000640.1, AC024575.1,
ENSG00000197182, AL358613.2, CD300LG, ENSG00000280326, HPD, MINDY2, GJC1, CAMLG, MNX1, FBXO5, GLCCI1, SLC9B2, MIR4695, ENSG00000271714, C4orf33, SNORA16A, TOR1B, ZNF575, TSPAN17, GSDME, TSPAN9, RNA5SP146, AC005786.2, MSMO1, AC145207.6,
RABGGTA, NCKAP5L, ENSG00000225169, HPS4, PIEZO1, TDRKH, TIGD1, LINC01956, TF, NDUFB4P8, ENSG00000217783, FKBP1B, MIR4665, SPCS1, SLC5A2, PRPF6, ENSG00000234515, YAP1-DT, UFSP2, LOC124909425, PDE5A, DCAF7, ALG9, C19orf38, NHSL1,
MTCO3P15, ZFYVE9, ENSG00000261582, FBXL12, RABL3, CNPPD1, TEPSIN, TMEM200C, DRC10, INSIG2, ENSG00000215790, PRRC2A, BAZ2B, SH3KBP1, AC093458.1, PFKL, ENSG00000280303, LOC101926907, ENSG00000259121, COL6A4P1, FBXW9, TMEM54, FANCD2, PTPRG-AS1, CSNK1G1,
ID2, HMGXB3, CPAMD8, DCAF4, RPGRIP1, CEP152, ZNF425, SCTR-AS1, LINGO1, AL139288.1, SHANK2, SLC16A3, C1orf53, DUSP23, ENSG00000225871, MRPL47, CIP2A, LARP4B-DT, NAT10, L3MBTL2, MAZ, FUBP3, HLA-C, H2BC18, AC100778.3,
TIGD5, LOC105369728, ADGRG3, ENSG00000269054, ENSG00000268364, ENSG00000273299, FBXO34, LARGE1-AS1, ENSG00000213409, AC020907.4, TLN1, MIR212, ENSG00000279491, SET, KAT14, NPSR1, ZNF428, ARID3A, BRD2, AC096772.1, DPY19L1, SF3B6, PLIN4, ACP4, PSMB8-AS1,
DDX59, ENSG00000240338, ENSG00000215878, FITM1, ENSG00000228703, FXYD3, ENSG00000226445, SLC33A2, DLX2-DT, ZBTB11-AS1, ELF3, KLF7, TMEM191B, MT-TL2, MEX3D, ZNF703, TPRN, FDFT1, LIPA, AC010761.4, USP38, GRK6, RANBP9, CDC7, TMEM268,
ENSG00000267436, ALOX12B, HMG20A, DPY30, ANKRD31, DCLRE1C, ENSG00000266953, ENSG00000238286, BCL9L, ENSG00000274717, ENSG00000225905, PAWR, SYNJ1, AC009560.1, AL355490.2, MAML3, ENSG00000250061, SERTAD3, FMNL1, CRYBG2, CCDC162P, FAM24B, LOC100507053, DPEP1, PDCL2,
MIR148A, PROCA1, DPYSL3, ARHGEF7, EIF5B, GSTM2, DDX31, ENSG00000185960, C7orf25, CREBL2, OTULIN, CHPF2, PFAS, COQ8B, NSMF, ENSG00000249572, FN3KRP, ENSG00000283430, LOC127814295, CIBAR1-DT, FBXO22, LINC00574, CYTH1, RRAD, ZNF224,
SLC25A6, PRRT3-AS1, MIR4692, ZNF439, AC133919.2, ERMAP, RRM2B, ENSG00000275645, CENPB, TMCO4, TRNP1, NAF1, ENSG00000169093, EPS8L3, PIGT, ARL8B, MT-ND3, ABCB8, AC084117.1, TOB1-AS1, ENSG00000226558, C22orf39, HEATR1, SOX2-OT, COX7A1,
PRIMA1, RN7SL470P, STK24, SLC30A4, RAP1GAP, ENSG00000185168, DIP2C-AS2, BAHD1, MIR548J, NOP53, TXN2, ENSG00000177173, C6orf141, PIP4P2, GGA2, SYNGR4, GOLGB1, FDXR, HLCS, AL732314.4, B3GALT9, ZNF22-AS1, SAXO1, GLUD1, RCCD1,
ENSG00000279257, ZDHHC16, CBFB, DCLRE1A, SMIM13, CDNF, SLC35E1, AC018695.4, PHF7, APEH, ZNF341, HAUS8, MBTD1, AC113189.1, AP1G2, ENSG00000227001, KLLN, BORCS5, LRATD2, ENSG00000236779, WDR75, BCDIN3D-AS1, CTSL, DMWD, AC084024.3,
MIR4453HG, ENSG00000266929, CREB3L2, UBA2, RNU2-17P, BBLN, RABGEF1P2, CAPN1, LINC00863, PHLPP1, WDR20, TRNAU1AP, ATP5MJ, ENSG00000235663, ENSG00000272104, OFD1, SMAD4, IMMT, POLDIP3, ZCCHC18, R3HDML, RARA-AS1, MKKS, LOC100289518, TMED3,
ZNF77, ENSG00000219294, FAM111A, ZAP70, AP001496.2, NGEF, ENSG00000206417, LINC01775, AL031428.1, ENSG00000260927, DUSP15, RDH10, GGA1, AC116025.2, WDR82, RGL2, USP30, RNU6-450P, CIC, LOC102723566, CRADD, UBE2FP3, ENSG00000213438, ZNF609, CDO1,
PHPT1, SLC6A11, E2F8, ZMYND11, B4GALT5, ENSG00000264538, ENSG00000258982, AC018521.2, CEP164, ENSG00000224079, TIAL1, ENSG00000227014, EML1, HEXD, SCAMP3, ZSCAN9, RPF2, ENSG00000229152, AP000936.1, PRMT2, RFX5-AS1, MIR6891, AC016735.1, TACC1, CYP2D6
